mirror movements 1
Homo sapiens, Alliance of Genome Resources disease annotations

A congenital mirror movement disorder characterized by mirror movements and/or agenesis of the corpus callosum that has material basis in heterozygous mutation in the DCC gene on chromosome 18q21, with incomplete penetrance.

Identifier: DOID:0070636
Synonyms: BIMANUAL SYNERGIA; congenital mirror movements; DEVELOPMENTAL SPLIT BRAIN SYNDROME; MIRROR MOVEMENTS 1 AND/OR AGENESIS OF THE CORPUS CALLOSUM; MRMV1
Parent terms: is a autosomal dominant disease; is a congenital mirror movement disorder; is a Dyskinesias
Evidence codes: IAGP association of genotype and phenotype

Associated genes (1):
- DCC (DCC netrin 1 receptor): implicated, IAGP
